Compounds and their targets, Probes & Drugs
Organism: Homo sapiens

PD093293: OPRK1 (cellular pActivity 7.34); OPRD1 (cellular pActivity 6.3); OPRM1 (cellular pActivity 7.65)
SALVINORIN B FLUOROMETHYL ETHER: OPRK1 (cellular pActivity 7.44)
MCL-431: OPRK1 (cellular pActivity 7.44); OPRD1 (cellular pActivity 7.11); OPRM1 (cellular pActivity 8.32)
ADL 08-0011 (hydrochloride) : OPRK1 (cellular pActivity 7.6); OPRD1 (cellular pActivity 7.8); OPRM1 (cellular pActivity 9.5)
PD093291: OPRK1 (cellular pActivity 7.62); OPRD1 (cellular pActivity 6.67); OPRM1 (cellular pActivity 7.73)
SALVINORIN B METHYLTHIOMETHYL ETHER: OPRK1 (cellular pActivity 7.7)
SALVINORIN B: OPRK1 (cellular pActivity 7.72)
DEOXY SALVINORIN A: OPRK1 (cellular pActivity 7.75)
C[L-Phe-D-pro-L-Tyr(OMe)-D-trp]: OPRK1 (cellular pActivity 7.85); OPRM1 (cellular pActivity 7.37)
SALVINORIN B BUTOXYMETHYL ETHER: OPRK1 (cellular pActivity 7.99)
Salvinorin B 1-ethoxyethyl ether: OPRK1 (cellular pActivity 8.09)
PD179390: OPRK1 (cellular pActivity 8.28); OPRD1 (cellular pActivity 6.8); OPRM1 (cellular pActivity 9.47)
Salvinorin A Carbamate: OPRK1 (cellular pActivity 8.35)
SALVINORIN B PROPOXYMETHYL ETHER: OPRK1 (cellular pActivity 8.47)
Salvinorin B tetrahydropyran-2-yl ether: OPRK1 (cellular pActivity 8.48)
MCL-435: OPRK1 (cellular pActivity 8.56); OPRM1 (cellular pActivity 8.44); OPRD1 (cellular pActivity 7.52)
Salvinorin B 2-fluoroethoxymethyl ether: OPRK1 (cellular pActivity 8.57)
SALVINORIN B ISOPROPOXYMETHYL ETHER: OPRK1 (cellular pActivity 8.59)
PD182896: OPRK1 (cellular pActivity 8.75); OPRD1 (cellular pActivity 7.1); OPRM1 (cellular pActivity 8.99)
MCL-450: OPRK1 (cellular pActivity 8.89); OPRM1 (cellular pActivity 8.05); OPRD1 (cellular pActivity 8.55)
MCL-443: OPRK1 (cellular pActivity 8.93); OPRM1 (cellular pActivity 8.15); OPRD1 (cellular pActivity 7.82)
MCL-449: OPRK1 (cellular pActivity 9.38); OPRD1 (cellular pActivity 8.55); OPRM1 (cellular pActivity 8.62)
PD162932: OPRK1 (cellular pActivity 9.8); OPRD1 (cellular pActivity 8.2); OPRM1 (cellular pActivity 9.6)
PD169208: OPRK1 (covalent; biochemical pActivity 6.82; cellular pActivity 6.82); OPRM1 (covalent; biochemical pActivity 6.84; cellular pActivity 6.84); OPRD1 (covalent; biochemical pActivity 8.64; cellular pActivity 8.65)
DIMEPHEPTANOL: OPRK1 (inhibitor); OPRD1 (inhibitor); OPRM1 (inhibitor)
NIRAVOLINE: OPRK1 (modulator)
PD133102: OPRK1; OPRM1
MCOPPB trihydrochloride: OPRL1
PD133321: OPRL1
PD133322: OPRL1
SER-100: OPRL1 (agonist)
Ac-RYYRIK-NH2: OPRL1 (agonist, partial agonist; biochemical pActivity 8.82; cellular pActivity 9.04)
N/OFQ-(1-13)-NH2: OPRL1 (agonist; biochemical pActivity 10.25; cellular pActivity 9.08)
SCH486757: OPRL1 (agonist; biochemical pActivity 7.72)
AT-403: OPRL1 (agonist; biochemical pActivity 8.96)
ND1251: OPRL1 (agonist; biochemical pActivity 9.41; cellular pActivity 8.32)
SCH-486757: OPRL1 (agonist; drug target)
UFP-101: OPRL1 (antagonist; biochemical pActivity 10.2)
NiK-21273: OPRL1 (antagonist; biochemical pActivity 7.38)
peptide III-BTD: OPRL1 (antagonist; biochemical pActivity 7.6)
